Organism: Rattus norvegicus
Source: Gene Ontology annotations
Aspect: biological process
Evidence codes: IDA direct assay; IMP mutant phenotype; ISO sequence orthology

Genes annotated directly (4):
- Mir223 (microRNA 223): involved in, IMP PMID:29689569
- Parp1 (poly (ADP-ribose) polymerase 1): involved in, IMP PMID:23260200
- Mir21 (microRNA 21): involved in, IMP PMID:27798620; ISO
- Mir433 (microRNA 433): involved in, IDA PMID:27698941

GO term: positive regulation of myofibroblast differentiation
Any process that activates or increases the frequency, rate or extent of myofibroblast differentiation.
Identifier: GO:1904762
Synonyms: positive regulation of myofibroblast cell differentiation; up regulation of myofibroblast cell differentiation; up regulation of myofibroblast differentiation; up-regulation of myofibroblast cell differentiation; up-regulation of myofibroblast differentiation; upregulation of myofibroblast cell differentiation
Parent terms: is a positive regulation of cell differentiation; is a regulation of myofibroblast differentiation
Regulates: positively regulates myofibroblast differentiation
